# embryonic epithelial tube formation

Organism: Drosophila melanogaster
Source: Gene Ontology annotations
Aspect: biological process
Evidence codes: IMP mutant phenotype

The morphogenesis of an embryonic epithelium into a tube-shaped structure.

Genes annotated directly (3):
- kkv (krotzkopf verkehrt): involved in, IMP PMID:16287975
- knk (knickkopf): involved in, IMP PMID:16287975
- mmy (mummy): involved in, IMP PMID:16287975

Further genes annotated to more specific terms (3):
Mmp2 Mmp1 robo1

Identifier: GO:0001838
Parent terms: is a epithelial tube formation; part of morphogenesis of embryonic epithelium
Child terms with annotated genes: embryonic heart tube formation (3)
